Organism: Homo sapiens
Source: Harmonizome dataset MW Enzyme Metabolite Associations
Set type: metabolite
Association: protein-metabolite associations from low-throughput or high-throughput metabolomics studies
Measurement: association by data aggregation

Genes (24):
- MPST (mercaptopyruvate sulfurtransferase)
- DLD (dihydrolipoamide dehydrogenase)
- PDHA1 (pyruvate dehydrogenase E1 subunit alpha 1)
- DLAT (dihydrolipoamide S-acetyltransferase)
- GPT2 (glutamic--pyruvic transaminase 2)
- LDHAL6A (lactate dehydrogenase A like 6A)
- PKM (pyruvate kinase M1/2)
- ME2 (malic enzyme 2)
- TST (thiosulfate sulfurtransferase)
- PKLR (pyruvate kinase L/R)
- LDHD (lactate dehydrogenase D)
- AGXT2 (alanine--glyoxylate aminotransferase 2)
- PDHB (pyruvate dehydrogenase E1 subunit beta)
- KRT17 (keratin 17)
- SDS (serine dehydratase)
- ME1 (malic enzyme 1)
- LDHB (lactate dehydrogenase B)
- KYAT3 (kynurenine aminotransferase 3)
- LDHA (lactate dehydrogenase A)
- KYAT1 (kynurenine aminotransferase 1)
- NPL (N-acetylneuraminate pyruvate lyase)
- AGXT (alanine--glyoxylate aminotransferase)
- DPAGT1 (dolichyl-phosphate N-acetylglucosaminephosphotransferase 1)
- CTH (cystathionine gamma-lyase)

Gene set: Pyruvic acid
A 2-oxo monocarboxylic acid that is the 2-keto derivative of propionic acid. It is a metabolite obtained during glycolysis. (Chemical Entities of Biological Interest Ontology, CHEBI_32816)
Link: https://www.kegg.jp/entry/C00022
